Organism: Rattus norvegicus
Source: Rat Genome Database disease ontology annotations
Evidence codes: ISO sequence orthology

Genes annotated directly (1):
- Exosc5 (exosome component 5): ISO from OMIM; ISO from ClinVar PMID:25741868

Disease: CEREBELLAR ATAXIA, BRAIN ABNORMALITIES, AND CARDIAC CONDUCTION DEFECTS
This disease is an autosomal recessive, primarily neurologic disorder with variable manifestations.
Identifier: DOID:9003258
Synonyms: CABAC
Parent terms: is a cerebellar ataxia; is a Heart Block; is a brain disease
